NEUROOCULAR SYNDROME 2, PAROXYSMAL TYPE
Rattus norvegicus, Rat Genome Database disease ontology annotations

This disease is characterized by daily paroxysmal spells characterized by eye deviation or nystagmus with abnormal head posturing apparent from birth or early infancy. The episodes tend to be triggered after sleeping, and most patients show improvement of the ocular symptoms over time. Affected individuals also have hypotonia, mild developmental delay, dysarthria, and gait ataxia; most have mildly impaired intellectual development.

Identifier: DOID:9006032
Synonyms: Benign Childhood Paroxysmal Tonic Upgaze with Ataxia; BENIGN PAROXYSMAL TONIC UPGAZE OF CHILDHOOD WITH ATAXIA; DAGLA-RELATED CONDITION; NOC2; PAROXYSMAL TONIC UPGAZE, BENIGN CHILDHOOD, WITH ATAXIA
Parent terms: is a Muscle Hypotonia; is a Neuroocular syndrome
Evidence codes: ISO sequence orthology

Genes annotated directly (1):
- Dagla (diacylglycerol lipase, alpha): ISO from OMIM; ISO from ClinVar PMID:25741868
